Organism: Mus musculus
Source: miEAA, miRTarBase mature

microRNAs (10):
- mmu-miR-134-5p
- mmu-miR-297a-5p
- mmu-miR-297b-5p
- mmu-miR-297c-5p
- mmu-miR-3097-3p
- mmu-miR-329-3p
- mmu-miR-362-3p
- mmu-miR-466g
- mmu-miR-717
- mmu-miR-883a-5p

microRNA set: Ehbp1l1
